# inorganic diphosphate phosphatase activity

Organism: Xenopus laevis
Source: Gene Ontology annotations
Aspect: molecular function
Evidence codes: IEA electronic annotation; ISS sequence or structural similarity

Catalysis of the reaction: diphosphate + H2O = H+ + 2 phosphate.

Genes annotated directly (1):
- lhpp.S (phospholysine phosphohistidine inorganic pyrophosphate phosphatase S homeolog): enables, IEA; ISS

Genes annotated directly: enables, IEA (4):
- ppa2.S (pyrophosphatase (inorganic) 2 S homeolog)
- ppa2.L (pyrophosphatase (inorganic) 2 L homeolog)
- ppa1.S (pyrophosphatase (inorganic) 1 S homeolog)
- ppa1.L (pyrophosphatase (inorganic) 1 L homeolog)

Identifier: GO:0004427
Synonyms: inorganic diphosphatase activity
Parent terms: is a pyrophosphatase activity
